Organism: Homo sapiens
Source: Enrichr library lncHUB lncRNA Co-Expression
Set type: genes whose expression correlates most with the named gene across public RNA-seq samples
Resource: https://amp.pharm.mssm.edu/lnchub/

Genes (100):
GJA9 TAS2R19 JMJD1C SPDYE2B PRSS48 GCNT7 KMT2C USP45 CHD9 SMG1 KCNRG GPR52 SPDYE1 ANKRD36 NOTCH2NLA TAS2R46 SPDYE6 C11orf65 ZNF808 HAPSTR1 MBD5 TAS2R30 MAP3K2 NKTR TAS2R31
ATAD2B BRWD1 ZBTB37 OR5P2 BDP1 LCOR VPS13B ZNF782 CEP350 SUMO4 SPATA31G1 INO80D HMBOX1 LNPEP ANKRD36B SPDYE2 NEBL ZBED6 TAS2R3 ZNF852 TAS2R13 ATXN1 MYSM1 SPDYE5 TAS2R50
ZNF717 USF3 NBPF19 BTBD18 ZNF407 N4BP2L2 ASH1L NFAT5 ZNF81 AGO3 ANKRD61 WDPCP BLTP1 TAS2R4 BAZ2B WDR74 BIRC6 OR1L4 ZNF587B VPS13C CCDC7 ANKRD36C ZNF484 KIAA0825 UBN2
CDR1 SHPRH REL ADAM20 ERCC6L2 ZBTB20 HELZ ZNF451 SPDYE16 CPLANE1 ANKRD26 ALMS1 POU5F2 GDAP2 PBOV1 OCLM TYW5 PHC3 ZNF460 TET2 SLC9C1 RC3H1 ANKAR OR1L6 TNRC6B

Gene list: KLF7-IT1
